# PGR (progesterone receptor) (part 10 of 14)

Organism: Homo sapiens
Source: GTRD 20.06
Method: at least one ChIP-seq meta-cluster of the factor in the promoter, -1000 to +100 bp from the transcription start site

Bound genes, continued:
LINC02321, LINC02323, LINC02324, LINC02331, LINC02343, LINC02346, LINC02347, LINC02349, LINC02352, LINC02356, LINC02357, LINC02360, LINC02361, LINC02363, LINC02366, LINC02371, LINC02372, LINC02377, LINC02380, LINC02381, LINC02383, LINC02387, LINC02388, LINC02389, LINC02391,
LINC02395, LINC02396, LINC02402, LINC02403, LINC02404, LINC02408, LINC02410, LINC02412, LINC02418, LINC02420, LINC02424, LINC02432, LINC02443, LINC02444, LINC02446, LINC02453, LINC02454, LINC02458, LINC02464, LINC02465, LINC02470, LINC02472, LINC02475, LINC02480, LINC02481,
LINC02482, LINC02492, LINC02504, LINC02506, LINC02507, LINC02517, LINC02518, LINC02519, LINC02525, LINC02530, LINC02532, LINC02537, LINC02538, LINC02539, LINC02540, LINC02541, LINC02545, LINC02548, LINC02550, LINC02552, LINC02554, LINC02560, LINC02561, LINC02563, LINC02569,
LINC02572, LINC02576, LINC02579, LINC02583, LINC02587, LINC02590, LINC02593, LINC02594, LINC02608, LINC02609, LINC02610, LINC02611, LINC02612, LINC02613, LINC02614, LINC02615, LINC02620, LINC02621, LINC02622, LINC02623, LINC02633, LINC02639, LINC02642, LINC02643, LINC02648,
LINC02649, LINC02652, LINC02653, LINC02658, LINC02659, LINC02662, LINC02665, LINC02669, LINC02671, LINC02673, LINC02674, LINC02679, LINC02682, LINC02683, LINC02684, LINC02685, LINC02688, LINC02691, LINC02693, LINC02704, LINC02706, LINC02709, LINC02710, LINC02711, LINC02714,
LINC02716, LINC02722, LINC02723, LINC02724, LINC02727, LINC02728, LINC02729, LINC02730, LINC02731, LINC02733, LINC02734, LINC02737, LINC02739, LINC02741, LINC02742, LINC02746, LINC02747, LINC02749, LINC02753, LINC02754, LINC02757, LINC02761, LINC02762, LINC02764, LINC02766,
LINC02774, LINC02777, LINC02791, LINC02798, LINC02800, LINC02804, LINC02815, LINC02817, LINC02823, LINC02824, LINC02831, LINC02833, LINC02837, LINC02840, LINC02841, LINC02843, LINC02844, LINC02845, LINC02846, LINC02848, LINC02851, LINC02863, LINC02864, LINC02868, LINC02870,
LINC02872, LINC02873, LINC02875, LINC02880, LINC02882, LINC02884, LINC02889, LINC02891, LINC02893, LINC02897, LINC02898, LINC02899, LINC02900, LINC02901, LINC02902, LINC02907, LINC02908, LINC02909, LINC02912, LINC02914, LINC02920, LINC02925, LINC02927, LINC02932, LINC02936,
LINC02941, LINC02944, LINC02945, LINC02950, LINC02951, LINC02954, LINC02955, LINC02957, LINC02958, LINC02961, LINC02963, LINC02965, LINC02971, LINC02980, LINC02981, LINC02982, LINC02983, LINC02984, LINC02985, LINC02987, LINC02990, LINC02991, LINC02995, LINC02997, LINC03002,
LINC03007, LINC03008, LINC03009, LINC03011, LINC03013, LINC03014, LINC03015, LINC03016, LINC03017, LINC03020, LINC03021, LINC03025, LINC03033, LINC03034, LINC03036, LINC03040, LINC03041, LINC03042, LINC03043, LINC03048, LINC03050, LINC03051, LINC03052, LINC03053, LINC03057,
LINC03062, LINC03063, LINC03064, LINC03065, LINC03066, LINC03082, LINC03095, LINC03099, LINC03100, LINC03102, LINC03107, LINC03122, LINC03125, LINC03126, LINC03129, LINC03133, LINC03135, LINC03140, LINC03143, LINC03146, LINC03152, LINC03234, LINC03235, LINGO1, LINGO1-AS1,
LINGO1-AS3, LINGO4, LINS1, LIPA, LIPC, LIPC-AS1, LIPE, LIPG, LIPH, LIPM, LIPT1, LIPT2, LIPT2-AS1, LITAF, LITAFD, LITATS1, LIX1, LIX1L, LIX1L-AS1, LKAAEAR1, LL0XNC01-250H12.3, LLGL1, LLGL2, LLPH, LLPH-DT,
LMAN1, LMAN1L, LMAN2, LMAN2L, LMBR1, LMBR1L, LMBRD1, LMBRD2, LMCD1, LMF1, LMF1-AS1, LMF2, LMLN, LMNA, LMNB1, LMNB1-DT, LMNB2, LMNTD1, LMNTD2, LMNTD2-AS1, LMO1, LMO2, LMO3, LMO4, LMO7,
LMO7-AS1, LMOD1, LMOD2, LMTK1, LMTK2, LMTK3, LMX1A, LMX1B, LMX1B-DT, LNC-LBCS, LNC-RHL1, LNCATV, LNCBRM, LNCEGFL7OS, LNCMB1, LNCMB2, LNCOC1, LNCOG, LNCPRESS1, LNCROPM, LNCTAM34A, LNP1, LNPEP, LNPK, LNX1,
LNX1-AS1, LNX1-AS2, LNX2, LOC100128052, LOC100128059, LOC100128079, LOC100128093, LOC100128334, LOC100128362, LOC100128601, LOC100128674, LOC100128770, LOC100128833, LOC100128906, LOC100128939, LOC100128993, LOC100129215, LOC100129422, LOC100129434, LOC100129554, LOC100129573, LOC100129616, LOC100129847, LOC100130177, LOC100130268,
LOC100130357, LOC100130548, LOC100130587, LOC100130602, LOC100130612, LOC100130801, LOC100131041, LOC100131425, LOC100131496, LOC100132078, LOC100132669, LOC100132857, LOC100133029, LOC100133102, LOC100133225, LOC100133252, LOC100271832, LOC100287014, LOC100287148, LOC100287243, LOC100287290, LOC100287355, LOC100287539, LOC100287808, LOC100287856,
LOC100288001, LOC100288073, LOC100288097, LOC100288123, LOC100288172, LOC100288233, LOC100288416, LOC100288510, LOC100288590, LOC100288637, LOC100288803, LOC100289091, LOC100289230, LOC100310782, LOC100418888, LOC100418961, LOC100419058, LOC100419092, LOC100419293, LOC100419318, LOC100419503, LOC100419506, LOC100419515, LOC100419572, LOC100419615,
LOC100419642, LOC100419668, LOC100419679, LOC100419685, LOC100419700, LOC100419701, LOC100419713, LOC100419762, LOC100419830, LOC100419859, LOC100419912, LOC100419928, LOC100419977, LOC100420011, LOC100420020, LOC100420057, LOC100420066, LOC100420089, LOC100420096, LOC100420116, LOC100420127, LOC100420324, LOC100420347, LOC100420423, LOC100420424,
LOC100420514, LOC100420532, LOC100420658, LOC100420680, LOC100420683, LOC100420765, LOC100420790, LOC100420800, LOC100420879, LOC100420880, LOC100420899, LOC100420966, LOC100421116, LOC100421173, LOC100421257, LOC100421259, LOC100421273, LOC100421330, LOC100421386, LOC100421622, LOC100421646, LOC100421658, LOC100421775, LOC100421787, LOC100421842,
LOC100421868, LOC100422225, LOC100422263, LOC100422267, LOC100422300, LOC100422317, LOC100422319, LOC100422398, LOC100422399, LOC100422491, LOC100422497, LOC100422519, LOC100422526, LOC100422528, LOC100422614, LOC100422627, LOC100422641, LOC100505774, LOC100505782, LOC100505942, LOC100506235, LOC100506271, LOC100506405, LOC100506474, LOC100506551,
LOC100506911, LOC100507053, LOC100507250, LOC100507336, LOC100507384, LOC100507562, LOC100533631, LOC100533643, LOC100533667, LOC100533669, LOC100533679, LOC100533727, LOC100533852, LOC100652758, LOC100652967, LOC100887072, LOC100967223, LOC100996437, LOC100996660, LOC100996696, LOC101060000, LOC101060042, LOC101060067, LOC101926907, LOC101926948,
LOC101926956, LOC101926964, LOC101927018, LOC101927040, LOC101927141, LOC101927164, LOC101927188, LOC101927253, LOC101927259, LOC101927269, LOC101927344, LOC101927377, LOC101927414, LOC101927468, LOC101927495, LOC101927557, LOC101927572, LOC101927588, LOC101927608, LOC101927609, LOC101927661, LOC101927687, LOC101927692, LOC101927702, LOC101927708,
LOC101927727, LOC101927769, LOC101927793, LOC101927798, LOC101927822, LOC101927825, LOC101927839, LOC101927847, LOC101927879, LOC101927993, LOC101928008, LOC101928053, LOC101928087, LOC101928093, LOC101928107, LOC101928188, LOC101928266, LOC101928295, LOC101928389, LOC101928401, LOC101928450, LOC101928499, LOC101928525, LOC101928532, LOC101928596,
LOC101928708, LOC101928782, LOC101928796, LOC101928819, LOC101928850, LOC101928855, LOC101928893, LOC101928894, LOC101928924, LOC101928937, LOC101928940, LOC101928965, LOC101928994, LOC101929021, LOC101929073, LOC101929104, LOC101929106, LOC101929130, LOC101929178, LOC101929268, LOC101929269, LOC101929270, LOC101929297, LOC101929305, LOC101929308,
LOC101929372, LOC101929408, LOC101929457, LOC101929460, LOC101929470, LOC101929473, LOC101929488, LOC101929494, LOC101929536, LOC101929538, LOC101929566, LOC101929609, LOC101929657, LOC101929698, LOC101929718, LOC101929998, LOC101930028, LOC101930100, LOC101930276, LOC102467226, LOC102546299, LOC102606466, LOC102723305, LOC102723324, LOC102723413,
LOC102723544, LOC102723566, LOC102723604, LOC102723690, LOC102723701, LOC102723786, LOC102723834, LOC102723838, LOC102723878, LOC102723896, LOC102723971, LOC102724023, LOC102724087, LOC102724135, LOC102724159, LOC102724178, LOC102724220, LOC102724323, LOC102724434, LOC102724446, LOC102724511, LOC102724551, LOC102724624, LOC102724637, LOC102724684,
LOC102724710, LOC102724768, LOC102724849, LOC102724877, LOC102724929, LOC104613533, LOC105274304, LOC105369147, LOC105369167, LOC105369187, LOC105369306, LOC105369329, LOC105369515, LOC105369558, LOC105369595, LOC105369728, LOC105369736, LOC105369885, LOC105369908, LOC105369911, LOC105370024, LOC105370047, LOC105370061, LOC105370103, LOC105370185,
LOC105370455, LOC105370460, LOC105370489, LOC105370532, LOC105370645, LOC105370654, LOC105370670, LOC105370777, LOC105370781, LOC105370791, LOC105370792, LOC105370802, LOC105370887, LOC105370906, LOC105370921, LOC105370941, LOC105370947, LOC105370969, LOC105371009, LOC105371022, LOC105371046, LOC105371062, LOC105371083, LOC105371129, LOC105371200,
LOC105371240, LOC105371279, LOC105371335, LOC105371401, LOC105371430, LOC105371559, LOC105371574, LOC105371597, LOC105371712, LOC105371757, LOC105371762, LOC105371773, LOC105371789, LOC105371824, LOC105371887, LOC105371899, LOC105371956, LOC105371993, LOC105372041, LOC105372061, LOC105372068, LOC105372107, LOC105372126, LOC105372132, LOC105372143,
LOC105372146, LOC105372155, LOC105372165, LOC105372209, LOC105372253, LOC105372295, LOC105372321, LOC105372424, LOC105372430, LOC105372435, LOC105372441, LOC105372480, LOC105372524, LOC105372558, LOC105372703, LOC105372705, LOC105372710, LOC105372725, LOC105372753, LOC105372969, LOC105372988, LOC105373100, LOC105373314, LOC105373346, LOC105373352,
LOC105373411, LOC105373418, LOC105373440, LOC105373496, LOC105373757, LOC105373888, LOC105373953, LOC105373974, LOC105374041, LOC105374042, LOC105374088, LOC105374235, LOC105374308, LOC105374328, LOC105374629, LOC105374655, LOC105374768, LOC105374769, LOC105374796, LOC105374901, LOC105374943, LOC105374971, LOC105374989, LOC105375050, LOC105375070,
LOC105375115, LOC105375297, LOC105375303, LOC105375341, LOC105375344, LOC105375483, LOC105375556, LOC105375589, LOC105375610, LOC105375614, LOC105375623, LOC105375635, LOC105375638, LOC105375671, LOC105375743, LOC105375781, LOC105375826, LOC105375844, LOC105375851, LOC105375875, LOC105375878, LOC105375924, LOC105376060, LOC105376292, LOC105376350,
LOC105376429, LOC105376713, LOC105376805, LOC105376892, LOC105376944, LOC105377043, LOC105377134, LOC105377155, LOC105377203, LOC105377205, LOC105377261, LOC105377329, LOC105377543, LOC105377603, LOC105377730, LOC105377797, LOC105377858, LOC105378044, LOC105378289, LOC105378305, LOC105378333, LOC105378464, LOC105378482, LOC105378933, LOC105379030,
LOC105379051, LOC105379100, LOC105379109, LOC105379196, LOC105379230, LOC105379327, LOC105379350, LOC105379388, LOC107984010, LOC107984098, LOC107984195, LOC107984399, LOC107984574, LOC107984643, LOC107984784, LOC107984827, LOC107984851, LOC107984918, LOC107984948, LOC107984970, LOC107985020, LOC107985101, LOC107985122, LOC107985380, LOC107985532,
LOC107985535, LOC107985579, LOC107985643, LOC107985688, LOC107985876, LOC107986163, LOC107986178, LOC107986237, LOC107986277, LOC107986281, LOC107986337, LOC107986375, LOC107986400, LOC107986448, LOC107986494, LOC107986768, LOC107986951, LOC107987142, LOC107987282, LOC110467521, LOC110467522, LOC110467523, LOC112267992, LOC112268032, LOC112268136,
LOC112268173, LOC112268176, LOC112268198, LOC112268252, LOC112268270, LOC112268276, LOC112268411, LOC112268431, LOC115308161, LOC117779438, LOC119746555, LOC122455340, LOC122526780, LOC124900178, LOC124900183, LOC124900185, LOC124900188, LOC124900192, LOC124900193, LOC124900196, LOC124900202, LOC124900203, LOC124900210, LOC124900217, LOC124900219,
LOC124900221, LOC124900222, LOC124900224, LOC124900227, LOC124900228, LOC124900229, LOC124900239, LOC124900242, LOC124900243, LOC124900245, LOC124900247, LOC124900256, LOC124900264, LOC124900265, LOC124900268, LOC124900269, LOC124900270, LOC124900271, LOC124900275, LOC124900277, LOC124900284, LOC124900285, LOC124900291, LOC124900295, LOC124900305,
LOC124900307, LOC124900309, LOC124900312, LOC124900314, LOC124900315, LOC124900316, LOC124900318, LOC124900320, LOC124900324, LOC124900325, LOC124900329, LOC124900330, LOC124900339, LOC124900343, LOC124900346, LOC124900361, LOC124900362, LOC124900364, LOC124900370, LOC124900372, LOC124900375, LOC124900376, LOC124900377, LOC124900378, LOC124900379,
LOC124900383, LOC124900399, LOC124900400, LOC124900407, LOC124900409, LOC124900414, LOC124900419, LOC124900423, LOC124900424, LOC124900425, LOC124900430, LOC124900431, LOC124900433, LOC124900442, LOC124900449, LOC124900453, LOC124900455, LOC124900457, LOC124900460, LOC124900462, LOC124900469, LOC124900470, LOC124900473, LOC124900476, LOC124900481,
LOC124900516, LOC124900521, LOC124900528, LOC124900530, LOC124900533, LOC124900538, LOC124900540, LOC124900552, LOC124900553, LOC124900555, LOC124900556, LOC124900557, LOC124900559, LOC124900560, LOC124900561, LOC124900562, LOC124900564, LOC124900637, LOC124900824, LOC124900887, LOC124900891, LOC124900916, LOC124901020, LOC124901048, LOC124901122,
LOC124901165, LOC124901189, LOC124901196, LOC124901197, LOC124901355, LOC124901405, LOC124901409, LOC124901449, LOC124901508, LOC124901525, LOC124901526, LOC124901582, LOC124901619, LOC124901635, LOC124901858, LOC124901861, LOC124901990, LOC124902013, LOC124902062, LOC124902076, LOC124902079, LOC124902081, LOC124902101, LOC124902105, LOC124902108,
LOC124902178, LOC124902280, LOC124902439, LOC124902453, LOC124902477, LOC124902479, LOC124902537, LOC124902542, LOC124902567, LOC124902568, LOC124902573, LOC124902595, LOC124902623, LOC124902629, LOC124902694, LOC124902723, LOC124902727, LOC124902769, LOC124902803, LOC124902815, LOC124902824, LOC124902826, LOC124902827, LOC124902828, LOC124902847,
LOC124902860, LOC124902923, LOC124902940, LOC124902964, LOC124903026, LOC124903031, LOC124903037, LOC124903074, LOC124903098, LOC124903254, LOC124903372, LOC124903387, LOC124903398, LOC124903416, LOC124903436, LOC124903437, LOC124903523, LOC124903567, LOC124903574, LOC124903615, LOC124903619, LOC124903629, LOC124903639, LOC124903667, LOC124903670,
LOC124903770, LOC124903852, LOC124903916, LOC124903931, LOC124903956, LOC124904039, LOC124904048, LOC124904072, LOC124904116, LOC124904117, LOC124904137, LOC124904152, LOC124904154, LOC124904242, LOC124904332, LOC124904381, LOC124904403, LOC124904411, LOC124904434, LOC124904441, LOC124904478, LOC124904522, LOC124904535, LOC124904542, LOC124904544,
LOC124904546, LOC124904553, LOC124904580, LOC124904582, LOC124904613, LOC124904631, LOC124904640, LOC124904642, LOC124904666, LOC124904668, LOC124904686, LOC124904687, LOC124904695, LOC124904710, LOC124904721, LOC124904767, LOC124904769, LOC124904795, LOC124904802, LOC124904809, LOC124904863, LOC124904880, LOC124904882, LOC124904890, LOC124904917,
LOC124904963, LOC124904965, LOC124904972, LOC124904975, LOC124904983, LOC124905067, LOC124905068, LOC124905069, LOC124905092, LOC124905119, LOC124905134, LOC124905170, LOC124905176, LOC124905258, LOC124905269, LOC124905349, LOC124905716, LOC124905951, LOC124906002, LOC124906140, LOC124906142, LOC124906144, LOC124906147, LOC124906209, LOC124906280,
LOC124906340, LOC124906346, LOC124906377, LOC124906380, LOC124906551, LOC124906685, LOC124906712, LOC124906892, LOC124907725, LOC124907878, LOC124907880, LOC124907890, LOC124907978, LOC124908064, LOC124909376, LOC124909425, LOC124909496, LOC127814295, LOC154449, LOC158434, LOC283299, LOC283683, LOC284788, LOC284798, LOC285638,
LOC285804, LOC286083, LOC286177, LOC317727, LOC339298, LOC339666, LOC339685, LOC347097, LOC375196, LOC388248, LOC388282, LOC389199, LOC389602, LOC390251, LOC390282, LOC390332, LOC391713, LOC392145, LOC392787, LOC400026, LOC400347, LOC400622, LOC400627, LOC401703, LOC401957,
LOC403312, LOC440180, LOC441179, LOC441239, LOC441711, LOC442225, LOC442427, LOC442497, LOC613206, LOC643307, LOC643348, LOC643381, LOC644169, LOC644335, LOC644909, LOC645266, LOC645405, LOC645482, LOC645967, LOC646012, LOC646071, LOC646548, LOC647132, LOC729254, LOC729532,
LOC729654, LOC729707, LOC729732, LOC730098, LOC730338, LOC730668, LOC780529, LOC791091, LOC93429, LOC93463, LOH12CR2, LOLI1, LONP1, LONP2, LONRF1, LONRF2, LONRF2P1, LONRF3, LORICRIN, LOX, LOXHD1, LOXL1, LOXL1-AS1, LOXL2, LOXL2-AS1,
LOXL3, LOXL4, LPAR1, LPAR2, LPAR3, LPAR6, LPCAT1, LPCAT2, LPCAT3, LPCAT4, LPGAT1, LPGAT1-AS1, LPIN1, LPIN2, LPIN3, LPL, LPO, LPP, LPP-AS2, LPXN, LRAT, LRATD1, LRATD2, LRBA, LRBA-AS1,
LRCH1, LRCH2, LRCH3, LRCH4, LRCOL1, LRFN2, LRFN3, LRFN4, LRFN5, LRG1, LRGUK, LRIF1, LRIG1, LRIG2, LRIG2-DT, LRIG3, LRIG3-DT, LRIT1, LRMDA, LRP1, LRP1-AS, LRP10, LRP11, LRP11-AS1, LRP12,
LRP1B, LRP2, LRP2BP, LRP2BP-AS1, LRP3, LRP4, LRP4-AS1, LRP5, LRP5L, LRP6, LRP8, LRPAP1, LRPPRC, LRR1, LRRC1, LRRC10B, LRRC14, LRRC14B, LRRC15, LRRC18, LRRC2, LRRC20, LRRC23, LRRC24, LRRC26,
LRRC27, LRRC28, LRRC3, LRRC3-DT, LRRC31, LRRC32, LRRC34, LRRC36, LRRC37A11P, LRRC37A16P, LRRC37A3, LRRC37A5P, LRRC37A6P, LRRC37A7P, LRRC37B, LRRC38, LRRC3B, LRRC3C, LRRC4, LRRC40, LRRC41, LRRC42, LRRC43, LRRC45, LRRC46,
LRRC47, LRRC49, LRRC4B, LRRC4C, LRRC51, LRRC52, LRRC52-AS1, LRRC53, LRRC55, LRRC56, LRRC57, LRRC58, LRRC59, LRRC61, LRRC63, LRRC69, LRRC7, LRRC71, LRRC72, LRRC73, LRRC74B, LRRC75A, LRRC75B, LRRC77P, LRRC78P,
LRRC8A, LRRC8B, LRRC8C, LRRC8C-DT, LRRC8D, LRRC8E, LRRC9, LRRCC1, LRRD1, LRRFIP1, LRRFIP2, LRRIQ1, LRRIQ3, LRRIQ4, LRRK1, LRRK2, LRRN1, LRRN2, LRRN3, LRRN4, LRRN4CL, LRRTM1, LRRTM3, LRRTM4, LRSAM1,
LRTM1, LRTM2, LRWD1, LSAMP, LSG1, LSINCT5, LSM1, LSM10, LSM11, LSM12, LSM14A, LSM14B, LSM2, LSM3, LSM4, LSM5, LSM6, LSM7, LSM8, LSMEM1, LSMEM2, LSP1, LSP1P4, LSR, LSS,
LST1, LTA, LTA4H, LTAP1, LTB, LTB4R, LTB4R2, LTBP1, LTBP2, LTBP3, LTBP4, LTBR, LTC4S, LTF, LTK, LTN1, LTO1, LTO1P1, LTV1, LUARIS, LUC7L, LUC7L2, LUC7L3, LUCAT1, LUM,
LURAP1, LURAP1L, LURAP1L-AS1, LUZP1, LUZP2, LVRN, LXN, LY6D, LY6E, LY6G5B, LY6G5C, LY6G6C, LY6G6D, LY6H, LY6K, LY6L, LY6S-AS1, LY75, LY75-CD302, LY86, LY9, LY96, LYAR, LYL1, LYLDT1,
LYN, LYNX1, LYPD1, LYPD2, LYPD3, LYPD4, LYPD5, LYPD6, LYPD6B, LYPD8, LYPLA1, LYPLA2, LYPLAL1, LYPLAL1-DT, LYRM1, LYRM2, LYRM4, LYRM4-AS1, LYRM7, LYRM9, LYSET, LYSMD1, LYSMD2, LYSMD3, LYSMD4,
LYST, LYVE1, LYZ, LYZL1, LYZL6, LZIC, LZTFL1, LZTR1, LZTS1, LZTS2, LZTS3, M1AP, M6PR, MAB21L1, MAB21L3, MAB21L4, MACC1, MACC1-OT1, MACF1, MACIR, MACO1, MACROD1, MACROD2, MACROD2-IT1, MACROH2A1,
MACROH2A2, MAD1L1, MAD2L1, MAD2L1BP, MAD2L2, MADCAM1, MADD, MADD-AS1, MAEA, MAEL, MAF, MAF1, MAFA, MAFA-AS1, MAFB, MAFF, MAFG, MAFG-AS1, MAFK, MAFTRR, MAG, MAGEA11, MAGEA12, MAGEB1, MAGEB10,
MAGEB16, MAGED1, MAGED2, MAGEE1, MAGEE2, MAGEF1, MAGEH1, MAGEL2, MAGI1, MAGI1-IT1, MAGI2, MAGI2-AS3, MAGI3, MAGIX, MAGOH, MAGOH-DT, MAGOHB, MAGT1, MAHAC, MAIP1, MAJIN, MAK, MAK16, MAL2, MAL2-AS1,
MALAT1, MALL, MALRD1, MALSU1, MALT1, MALT1-AS1, MAMDC2-AS1, MAMDC4, MAML1, MAML2, MAML3, MAMLD1, MAMSTR, MAN1A1, MAN1A2, MAN1B1, MAN1B1-DT, MAN1C1, MAN2A1, MAN2A2, MAN2B1, MAN2B2, MAN2C1, MANBA, MANBAL,
MANCR, MANEA, MANEA-DT, MANEAL, MANEALP1, MANF, MANSC1, MAOA, MAOB, MAP1A, MAP1B, MAP1LC3A, MAP1LC3B, MAP1LC3B2, MAP1S, MAP2, MAP2K1, MAP2K2, MAP2K3, MAP2K4, MAP2K4P1, MAP2K5, MAP2K5-DT, MAP2K6, MAP2K7,
MAP3K1, MAP3K10, MAP3K11, MAP3K12, MAP3K13, MAP3K14, MAP3K15, MAP3K19, MAP3K2, MAP3K2-DT, MAP3K20, MAP3K20-AS1, MAP3K21, MAP3K3, MAP3K4, MAP3K4-AS1, MAP3K5, MAP3K6, MAP3K7, MAP3K7CL, MAP3K8, MAP3K9, MAP3K9-DT, MAP4, MAP4K1,
MAP4K1-AS1, MAP4K2, MAP4K3, MAP4K3-DT, MAP4K4, MAP4K5, MAP6, MAP6D1, MAP7, MAP7-AS1, MAP7D1, MAP7D2, MAP7D3, MAP9, MAPDA, MAPK1, MAPK10, MAPK10-AS1, MAPK11, MAPK12, MAPK13, MAPK14, MAPK15, MAPK1IP1L, MAPK3,
MAPK4, MAPK6, MAPK6-DT, MAPK7, MAPK8, MAPK8IP1, MAPK8IP2, MAPK8IP3, MAPK8IP3-AS1, MAPK9, MAPK9-DT, MAPKAP1, MAPKAPK2, MAPKAPK3, MAPKAPK5, MAPKAPK5-AS1, MAPKBP1, MAPRE1, MAPRE2, MAPRE3, MAPRE3-AS1, MAPT, MAPT-IT1, MARCHF1, MARCHF10,
MARCHF10-AS1, MARCHF10-DT, MARCHF11, MARCHF2, MARCHF3, MARCHF4, MARCHF5, MARCHF6, MARCHF6-DT, MARCHF7, MARCHF8, MARCHF9, MARCKS, MARCKSL1, MARCO, MARCOL, MARF1, MARK1, MARK2, MARK2P13, MARK2P14, MARK2P19, MARK3, MARK3P1, MARK4,
MARS1, MARS2, MARVELD1, MARVELD2, MARVELD3, MASCRNA, MASP1, MAST1, MAST2, MAST3, MAST4, MASTL, MAT2A, MAT2B, MATCAP1, MATCAP2, MATK, MATN1, MATN1-AS1, MATN2, MATN3, MATN4, MATR3, MAU2, MAVS,
MAX, MAX-AS1, MAZ, MB, MB21D2, MBD1, MBD2, MBD3, MBD3L1, MBD4, MBD5, MBD6, MBIP, MBL1P, MBL2, MBLAC1, MBLAC2, MBNL1, MBNL1-AS1, MBNL2, MBNL3, MBOAT1, MBOAT2, MBOAT7, MBP,
MBTD1, MBTPS1, MBTPS2, MC1R, MC2R, MC3R, MC4R, MC5R, MCAM, MCAT, MCC, MCCC1, MCCC2, MCCD1P1, MCEE, MCF2, MCF2L, MCF2L2, MCF2L2P1, MCFD2, MCFD2-AS1, MCHR1, MCHR2-AS1, MCIDAS, MCL1,
MCM10, MCM2, MCM3, MCM3AP, MCM3AP-AS1, MCM4, MCM5, MCM6, MCM7, MCM8, MCM8-AS1, MCM9, MCMBP, MCMDC2, MCOLN1, MCOLN2, MCOLN3, MCPH1, MCPH1-DT, MCRIP1, MCRIP2, MCRIP2P2, MCRS1, MCTP1, MCTP2,
MCTS1, MCTS2, MCU, MCUB, MCUR1, MDC1, MDC1-AS1, MDFI, MDFIC, MDGA1, MDGA2, MDH1, MDH1B, MDH2, MDK, MDM2, MDM4, MDN1, MDP1, MDS2, ME1, ME2, ME3, MEA1, MEAF6,
MEAK7, MECOM, MECP2, MECR, MED1, MED10, MED11, MED12, MED12L, MED13, MED13L, MED14, MED15, MED16, MED17, MED18, MED19, MED20, MED21, MED22, MED23, MED24, MED25, MED26, MED27,
MED28, MED28-DT, MED28P6, MED29, MED30, MED31, MED4, MED6, MED7, MED8, MED9, MEDAG, MEF2A, MEF2C, MEF2C-AS1, MEF2C-AS2, MEF2D, MEFV, MEG3, MEGF10, MEGF11, MEGF6, MEGF8, MEGF9, MEI1,
MEIG1, MEIKIN, MEIOB, MEIOC, MEIS1, MEIS1-AS2, MEIS2, MEIS3, MELK, MELTF, MELTF-AS1, MEMO1, MEMO1P4, MEN1, MEOX1, MEOX2, MEPCE, MERTK, MESD, MESP1, MESP2, MEST, MESTIT1, MET, METAP1,
METAP1D, METAP2, Metazoa_SRP, METRN, METRNL, METTL1, METTL13, METTL14, METTL14-DT, METTL15, METTL16, METTL17, METTL18, METTL21A, METTL21C, METTL21EP, METTL22, METTL23, METTL24, METTL25, METTL25B, METTL26, METTL27, METTL2A, METTL2B,
METTL3, METTL4, METTL5, METTL5P1, METTL5P2, METTL6, METTL8, METTL9, MEX3A, MEX3B, MEX3C, MEX3D, MFAP1, MFAP2, MFAP3, MFAP4, MFAP5, MFF, MFF-DT, MFGE8, MFHAS1, MFN1, MFN2, MFNG, MFRP,
MFSD1, MFSD11, MFSD12, MFSD2A, MFSD2B, MFSD6, MFSD6L, MFSD8, MGA, MGAM, MGAM2, MGAT1, MGAT2, MGAT3, MGAT4A, MGAT4B, MGAT4C, MGAT4D, MGAT4EP, MGAT5, MGAT5B, MGC12916, MGC16275, MGC27382, MGLL,
MGME1, MGMT, MGP, MGRN1, MGST1, MGST2, MGST3, MHENCR, MIA, MIA2, MIA2-AS1, MIA3, MIAT, MIATNB, MIB1, MIB2, MICA, MICA-AS1, MICAL1, MICAL2, MICAL3, MICALL1, MICALL2, MICB, MICF,
MICOS10, MICOS10-DT, MICOS13, MICU1, MICU2, MICU3, MID1, MID1IP1, MID2, MIDEAS, MIDEAS-AS1, MIDN, MIEF1, MIEF2, MIEN1, MIER1, MIER2, MIER3, MIF, MIF4GD, MIF4GD-DT, MIGA1, MIGA2, MIIP, MILIP,
MILR1, MIMS1, MIMS2, MIMT1, MINAR1, MINCR, MINDY1, MINDY2, MINDY2-DT, MINDY3, MINDY4, MINDY4B, MINK1, MINPP1, MIOS, MIOX, MIOXP1, MIP, MIPEP, MIPEPP3, MIPOL1, MIR1-1, MIR1-1HG, MIR100HG, MIR103A2,
MIR106AHG, MIR106B, MIR10B, MIR1180, MIR1183, MIR1185-2, MIR1193, MIR1197, MIR1203, MIR1207, MIR1208, MIR1224, MIR1225, MIR1226, MIR1228, MIR1229, MIR122HG, MIR1231, MIR1237, MIR124-1HG, MIR124-2HG, MIR124-3, MIR1243, MIR1244-2, MIR1245B,
MIR1249, MIR1251, MIR1253, MIR1256, MIR1258, MIR125A, MIR125B1, MIR125B2, MIR126, MIR1260A, MIR1260B, MIR1261, MIR1266, MIR1268A, MIR1268B, MIR1269A, MIR1269B, MIR127, MIR1271, MIR1272, MIR1273C, MIR1275, MIR1278, MIR128-1, MIR128-2,
MIR1282, MIR1283-1, MIR1284, MIR1286, MIR1289-1, MIR1289-2, MIR129-1, MIR129-2, MIR1290, MIR1291, MIR1293, MIR1294, MIR1297, MIR1299, MIR1302-3, MIR1302-4, MIR1302-5, MIR1302-7, MIR1302-8, MIR1303, MIR130A, MIR130AHG, MIR132, MIR1322, MIR133A1HG,
MIR134, MIR1343, MIR135B, MIR137HG, MIR138-1, MIR138-2, MIR139, MIR140, MIR141, MIR142HG, MIR145, MIR146B, MIR1470, MIR1471, MIR148A, MIR148B, MIR149, MIR150, MIR151A, MIR151B, MIR152, MIR153-1, MIR153-2, MIR1538, MIR155HG,
MIR17HG, MIR181A2HG, MIR181B2, MIR181C, MIR181D, MIR1827, MIR183, MIR184, MIR185, MIR187, MIR188, MIR190B, MIR191, MIR1910, MIR1913, MIR1915, MIR1915HG, MIR193A, MIR193B, MIR193BHG, MIR194-2HG, MIR196A1, MIR196A2, MIR1972-2, MIR199A1,
MIR199A2, MIR199B, MIR200A, MIR200B, MIR200C, MIR200CHG, MIR202HG, MIR203A, MIR203B, MIR205HG, MIR208A, MIR208B, MIR210, MIR210HG, MIR211, MIR2113HG, MIR2116, MIR2117HG, MIR212, MIR218-1, MIR218-2, MIR219A1, MIR219A2HG, MIR223HG, MIR2276,
MIR2278, MIR22HG, MIR23A, MIR23B, MIR2467, MIR25, MIR26A1, MIR26A2, MIR26B, MIR27A, MIR27B, MIR297, MIR300, MIR301A, MIR301B, MIR3065, MIR3074, MIR30C2, MIR30D, MIR3120, MIR3121, MIR3122, MIR3123, MIR3124, MIR3125,
MIR3126, MIR3127, MIR3128, MIR3129, MIR3131, MIR3135B, MIR3137, MIR3139, MIR3142HG, MIR3143, MIR3147, MIR3147HG, MIR3148, MIR3150BHG, MIR3153, MIR3154, MIR3155A, MIR3155B, MIR3158-1, MIR3159, MIR3161, MIR3162, MIR3163, MIR3165, MIR3166,
MIR3167, MIR3168, MIR3170, MIR3173, MIR3174, MIR3176, MIR3177, MIR3178, MIR3180-4, MIR3180-5, MIR3181, MIR3182, MIR3183, MIR3185, MIR3186, MIR3187, MIR3188, MIR3189, MIR3190, MIR3193, MIR3195, MIR3196, MIR3197, MIR3198-1, MIR3199-2,
MIR31HG, MIR32, MIR3202-2, MIR320A, MIR320B1, MIR320C1, MIR323A, MIR323B, MIR324, MIR326, MIR328, MIR335, MIR337, MIR338, MIR339, MIR33B, MIR340, MIR342, MIR345, MIR34AHG, MIR34B, MIR34C, MIR3529, MIR361, MIR3611,
MIR3613, MIR3616, MIR3619, MIR3621, MIR3622B, MIR3646, MIR3649, MIR3659HG, MIR365A, MIR365BHG, MIR3660, MIR3661, MIR3663, MIR3663HG, MIR3665, MIR3667, MIR3667HG, MIR3668, MIR3677, MIR3678, MIR3679, MIR3680-1, MIR3680-2, MIR3681, MIR3681HG,
MIR3682, MIR3686, MIR3688-2, MIR3689B, MIR3689D1, MIR3689D2, MIR3689E, MIR3689F, MIR371A, MIR372, MIR373, MIR374A, MIR375, MIR377, MIR378A, MIR378B, MIR378C, MIR378D2HG, MIR378H, MIR378J, MIR381, MIR381HG, MIR382, MIR3910-1, MIR3912,
MIR3913-1, MIR3914-1, MIR3921, MIR3925, MIR3926-2, MIR3927, MIR3928, MIR3929, MIR3934, MIR3935, MIR3936HG, MIR3939, MIR3943, MIR3944, MIR3972, MIR3973, MIR3978, MIR410, MIR411, MIR425, MIR4251, MIR4252, MIR4254, MIR4256, MIR4257,
MIR4258, MIR4259, MIR4261, MIR4263, MIR4265, MIR4266, MIR4269, MIR4270, MIR4271, MIR4276, MIR4277, MIR4279, MIR4281, MIR4282, MIR4287, MIR4288, MIR4289, MIR429, MIR4291, MIR4293, MIR4294, MIR4296, MIR4297, MIR4300HG, MIR4305,
MIR4307HG, MIR4308, MIR4309, MIR431, MIR4311, MIR4314, MIR432, MIR4322, MIR4323, MIR4325, MIR4326, MIR4327, MIR4328, MIR433, MIR4420, MIR4421, MIR4422, MIR4422HG, MIR4423, MIR4425, MIR4427, MIR4428, MIR4429, MIR4432HG, MIR4433B,
MIR4434, MIR4435-2HG, MIR4436A, MIR4437, MIR4439, MIR4441, MIR4443, MIR4446, MIR4448, MIR4449, MIR4450, MIR4453HG, MIR4456, MIR4457, MIR4458HG, MIR4462, MIR4463, MIR4466, MIR4470, MIR4472-1, MIR4472-2, MIR4477A, MIR4478, MIR4479, MIR4480,
MIR4482, MIR4483, MIR4487, MIR4488, MIR4490, MIR4491, MIR4492, MIR4493, MIR4495, MIR4497, MIR4498, MIR449B, MIR449C, MIR4500HG, MIR4501, MIR4503, MIR4504, MIR4505, MIR4507, MIR4508, MIR4512, MIR4513, MIR4515, MIR4519, MIR451B,
MIR4520-2, MIR4521, MIR4522, MIR4525, MIR4526, MIR4530, MIR4531, MIR4536-1, MIR4536-2, MIR4537, MIR4538, MIR4539, MIR454, MIR455, MIR4632, MIR4634, MIR4637, MIR4638, MIR4639, MIR4642, MIR4644, MIR4645, MIR4646, MIR4648, MIR4653,
MIR4655, MIR4656, MIR4659A, MIR4659B, MIR4660, MIR4661, MIR4663, MIR4664, MIR4665, MIR4666A, MIR4668, MIR4669, MIR4672, MIR4673, MIR4674, MIR4676, MIR4678, MIR4685, MIR4686, MIR4688, MIR4690, MIR4692, MIR4693, MIR4695, MIR4696
